microRNA set: GO0017119 golgi transport complex
Species: Mus musculus
Database: miEAA, miRWalk GO mature

microRNAs (5):
- mmu-miR-340-5p
- mmu-miR-425-5p
- mmu-miR-149-5p
- mmu-miR-136-5p
- mmu-miR-24-3p
